Organism: Homo sapiens
Source: Gene Ontology annotations
Aspect: biological process
Evidence codes: IBA biological aspect of ancestor; IDA direct assay; IEA electronic annotation

Genes annotated directly (1):
- FPGS (folylpolyglutamate synthase): involved in, IDA PMID:25164808; IDA PMID:3619447; IDA PMID:8408020; IBA; 1 more

GO term: tetrahydrofolylpolyglutamate biosynthetic process
The chemical reactions and pathways resulting in the formation of tetrahydrofolylpolyglutamate, a folate derivative comprising tetrahydrofolate attached to a chain of glutamate residues.
Identifier: GO:0046901
Synonyms: tetrahydrofolate polyglutamylation; tetrahydrofolyl-[Glu](n) biosynthesis; tetrahydrofolyl-[Glu](n) biosynthetic process; tetrahydrofolylpolyglutamate anabolism; tetrahydrofolylpolyglutamate biosynthesis; tetrahydrofolylpolyglutamate formation
Parent terms: is a folic acid-containing compound biosynthetic process; is a tetrahydrofolylpolyglutamate metabolic process
